# peptidyl-lysine dimethylation

Organism: Bos taurus
Source: Gene Ontology annotations
Aspect: biological process
Evidence codes: ISS sequence or structural similarity

The methylation of peptidyl-lysine to form peptidyl-N6,N6-dimethyl-L-lysine.

Genes annotated directly (1):
- SMYD2 (SET and MYND domain containing 2): involved in, ISS

Identifier: GO:0018027
Parent terms: is a peptidyl-lysine methylation
